Organism: Schizosaccharomyces pombe
Source: PomBase single-locus phenotype annotations

Genes whose perturbation gives this phenotype (14):
- coq11 (ubiquinone biosynthesis protein Coq11): coq11delta (deletion, cell growth assay) PMID:37156397
- coq12 (NADH-dependent flavin oxidoreductase): coq12delta (deletion, cell growth assay) PMID:37156397
- cys11 (cysteine synthase): cys11delta (deletion, cell growth assay) PMID:18662319; cys11delta (deletion, cell growth assay) PMID:24118096; cys11delta (deletion, cell growth assay) PMID:14981292
- cys2 (homoserine O-acetyltransferase): cys2-1 (amino_acid_mutation, Not assayed or wild type, cell growth assay) PMID:17622533
- dlp1 (decaprenyl diphosphate synthase subunit 2 Dlp1): dlp1delta (deletion, Substance quantification) PMID:14519123
- grx5 (monothiol glutaredoxin Grx5): grx5delta (deletion, cell growth assay) PMID:20085751
- hmt2 (sulfide-quinone oxidoreductase): hmt2delta (deletion, cell growth assay) PMID:27005325
- mef2 (mitochondrial translation elongation factor G): gfm2delta (deletion, cell growth assay) PMID:27558664
- met16 (phosphoadenylyl-sulfate reductase (thioredoxin)): met16- (unknown, Not assayed or wild type, cell growth assay) PMID:17622533
- met8 (siroheme synthase): met8delta (deletion, cell growth assay) PMID:27558664
- mms19 (TFIIH regulator Mms19): mms19delta (deletion, cell growth assay) PMID:27558664
- sir1 (sulfite reductase beta subunit Sir1): sir1- (unknown, Not assayed or wild type, cell growth assay) PMID:17622533
- sua1 (sulfate adenylyltransferase): sua1- (unknown, Not assayed or wild type, cell growth assay) PMID:17622533; sua1delta (deletion, cell growth assay) PMID:27558664
- trx1 (thioredoxin Trx1): trx1delta (deletion, cell growth assay) PMID:22245228; trx1delta (deletion, cell growth assay) PMID:21091378; trx1delta (deletion, cell growth assay) PMID:27005325

Further genes annotated to more specific terms (2):
sod1, trx2

Phenotype: growth auxotrophic for cysteine
Auxotrophy in which a cell is unable to synthesize cysteine, and therefore requires cysteine in the medium for vegetative cell growth.
Identifier: FYPO:0000037
Synonyms: cysteine auxotrophy; growth auxotrophic for cysteine during vegetative growth
Parent terms: is a auxotrophy
Child terms with annotated genes: growth auxotrophic for lysine and cysteine (1); growth auxotrophic for arginine and cysteine (1)
